# cytoplasmic side of endoplasmic reticulum membrane

Organism: Xenopus laevis
Source: Gene Ontology annotations
Aspect: cellular component
Evidence codes: IEA electronic annotation

The leaflet of the endoplasmic reticulum membrane that faces the cytoplasm, including any protein embedded in, attached to, or peripherally associated with it.

Genes annotated directly (1):
- epm2a.L (epilepsy, progressive myoclonus type 2A, Lafora disease (laforin) L homeolog): located in, IEA

Identifier: GO:0098554
Parent terms: is a cytoplasmic side of membrane; part of endoplasmic reticulum membrane
